Set: CDK2
Species: Homo sapiens
Database: Harmonizome dataset MSigDB Cancer Gene Co-expression Modules
Description: cyclin-dependent kinase 2. This gene encodes a member of a family of serine/threonine protein kinases that participate in cell cycle regulation. The encoded protein is the catalytic subunit of the cyclin-dependent protein kinase complex, which regulates progression through the cell cycle. Activity of this protein is especially critical during the G1 to S phase transition. This protein associates with and regulated by other subunits of the complex including cyclin A or E, CDK inhibitor p21Cip1 (CDKN1A), and p27Kip1 (CDKN1B). Alternative splicing results in multiple transcript variants. [provided by RefSeq, Mar 2014] (NCBI Entrez Gene Database, 1017)
Link: http://www.broadinstitute.org/gsea/msigdb/cards/MORF_CDK2
Set type: co-expressed gene
Association: gene-gene associations by co-expression of genes across collections of microarray samples
Measurement: gene expression by microarray or RNA-seq

Genes (71):
YWHAQ, PRKDC, EIF3I, RUVBL2, SCARB1, NUP62, PWP1, ETF1, AATF, NAE1, CCT4, DNAJC8, SSRP1, PSMB7, DYRK2, ESYT1, FUS, DOCK3, STARD7, XPO6, XPO7, RPA2, LRPPRC, PKMYT1, PSMD2,
SNRPA, HNRNPA2B1, HNRNPU, CLTC, ARL6IP1, CS, SEPTIN7, DEK, GTF2A2, POLR2A, ILF2, H2AZ1, TEX261, ZBTB35, MCM2, NUDT1, DDB1, POLR2C, HNRNPD, HDAC2, GPAA1, ATXN2L, SNRNP200, NUP188, AFG3L2,
TCOF1, SRRM1, GNB1, BUB3, COPS6, PRPF8, EBP, PCMT1, SUMO2, SLC4A2, CDK2, CAD, CTDNEP1, HNRNPAB, TCEA1, XRCC5, SSB, NONO, PABPN1, KHDRBS1, U2AF1
